Transcription factor: EGR1 (early growth response 1)
Organism: Homo sapiens
Source: UniBind robust binding sites (part 1 of 7)
Method: ChIP-seq peaks with a well-placed motif match, within 1000 bases of a transcription start site; from most of the collection's experiments

Genes with a site, most supported first (19122):
PGD, MAD2L2, AUNIP, AL033528.2, YTHDF2, BTF3L4, ITGB3BP, EFCAB7, LRRIQ3, FPGT, FPGT-TNNI3K, GTF2B, ADAR, MGST3, DSTYK, ARID4B, GGPS1, TBCE, SH3BP5L, MIR3124, MASTL, YME1L1, ZNF33A, HNRNPF, MICU1,
SLF2, AL138762.1, TRIM5, FAM76B, CEP57, RAD52, COPS7A, AC125494.3, ENSG00000288814, COXFA4L2, CNOT2, PRANCR, UBC, GPHN, CLPX, DENND4A, FAM234A, ENSG00000255513, RPS2, ENSG00000255198, SNORA78, LCMT1, LCMT1-AS1, ZNF764, DPH1,
EIF5A, LASP1, HEXIM1, AC142472.1, NME1-NME2, NME1, STRADA, DDX5, CEP95, WBP2, TRAPPC8, AC009831.1, SNAPC2, KMT2B, NFKBID, HNRNPL, ENSG00000288919, LENG8, LENG8-AS1, ODC1, HADHA, HADHB, SLC30A6, SLC30A6-DT, LOC107985767,
ENSG00000289855, C2orf42, COX5B, TMEM87B, ORC4, MBD5, NFE2L2, AC079305.1, ZC3H15, CTDSP1, USP37, CNOT9, ZNF335, RTF2, C21orf91, ATP5PF, GABPA, RNF185, MIR3928, APOBEC3B, SIRAL2, SEC22C, NKTR, POC1A, TOMM70,
LNP1, SEC62, FHL1P1, SKIL, TNIK, ENSG00000279673, SMIM14, SMIM14-DT, HNRNPD, ENSG00000272677, MSMO1, ZCCHC9, CKMT2-AS1, AFF4, AFF4-DT, HSPA4, ENSG00000279691, AC113410.4, CDKL3, SPATA24, SLC36A1, RNF145, AC134043.2, PPP1R11, BRD2,
HSP90AB1, PDSS2, DNAJC2, PSMC2, C9orf72, TZMP1, TOPORS, ENSG00000288684, LOC730098, AL162231.2, ENSG00000261215, CCDC107, RMRP, PTGES2, PTGES2-DT, RPS6KA3, USP9X, KDM5C, IQCC, ENSG00000224066, ZMYND12, PPCS, LOC101926907, LINC01359, ZZZ3,
SPATA1, GNG5, TLCD4, TLCD4-RWDD3, TRMT13, SASS6, TENT5C, TENT5C-DT, GATAD2B, LOC101928059, HAX1, HCN3, ENSG00000203761, LMNA, DUSP23, MPC2, DCAF6, RGL1, DENND1B, TIMM17A, NUCKS1, AIDA, BROX, URB2, TAF5L,
LOC105376387, RPP38, RPP38-DT, NCOA4, PPP3CB, PPP3CB-AS1, ZMIZ1-AS1, PTEN, FRAT1, ZDHHC16, EXOSC1, GOT1, GOT1-DT, ERLIN1, PDCD11, ATP5MK, TIAL1, LRRC27, SIRT3, PSMD13, FHIP1B, CNGA4, CSTF3, CSTF3-DT, ARHGAP1,
MARK2, STIP1, ENSG00000289486, RELA, KDM2A, C2CD3, PPME1, INTS4, TAF1D, BKGD, ENSG00000284057, HSPA8, AP000926.2, PEX5, AC018653.1, SINHCAF, ENSG00000289046, NCKAP5L, BCDIN3D-AS1, BCDIN3D, CD63, CD63-AS1, AC034102.6, SPRYD4, NAB2,
USP15, MIR6125, ZFC3H1, THAP2, SCYL2, DEPDC4, ARL1, PLBD2, ORAI1, RSRC2, KNTC1, DENR, SNRNP35, PXMP2, POLE, ENSG00000256632, MIPEPP3, LOC101928764, HMGB1, WBP4, AKAP11, UCHL3, ENSG00000261553, TM9SF2, ERCC5,
UPF3A, HNRNPC, NRL, DCAF11, EMC9, ACTR10, ZNF410, DICER1, DICER1-AS1, KLF13, AC007950.2, USP3, RAB11A, UNC45A, ARRDC4, ENSG00000215154, LOC652276, HMOX2, NMRAL1, GSPT1, NTAN1, UQCRC2, AC092119.2, ATXN2L, AC145285.3,
CD2BP2, ENSG00000260219, ZNF48, ENSG00000288983, STX4, ZNF668, ZNF646, LONP2, CMC2, CENPN, ENSG00000286221, GAN, ENSG00000289067, METTL16, PER1, LINC00324, RDM1P5, FBXL20, AC005288.1, RARA, ENSG00000287644, ATP6V0A1, ATP5MC1, ZNF652, FAM117A,
KAT7, COIL, CLTC, AC091271.1, USP32, AMZ2P1, NOL11, GRB2, CEP131, NPLOC4, TSPAN10, YES1, AP000894.4, MEX3C, TXNL1, NEDD4L, BSG, DOT1L, THOP1, TIPE1, OLFM2, RAVER1, AC114271.1, PDE4A, TMED1,
C19orf38, CARM1, TRMT1, ENSG00000267598, DNAJB1, TECR, MIR639, AKAP8L, COLGALT1, ZNF599, ZFP14, PAK4, HNRNPUL1, PPP1R13L, DMWD, PPFIA3, C19orf73, CNOT3, LENG1, ZNF749, ID2, ENSG00000257135, PPM1B, ENSG00000273106, ENSG00000285542,
SMYD5, ST3GAL5, KDM3A, MITD1, MRPL30, BAZ2B-AS1, BZW1, BZW1-AS1, ABI2, AC080075.1, AAMP, PNKD, STK11IP, HDLBP, YWHAB, AL008725.1, BCAS4, ENSG00000289236, DIDO1, GID8, ENSG00000237945, ATP5PO, TTC3, PDXK, NIPSNAP1,
PRR14L, DEPDC5, LINC01399, GGA1, RPL3, SNORD43, TBC1D22A, BHLHE40, EDEM1, AC026202.3, TADA3, ARPC4, ARPC4-TTLL3, SH3BP5, EAF1, METTL6, UBP1, CSRNP1, AC092053.2, QRICH1, ENSG00000290315, HEMK1, DCAF1, RAB7A, ANAPC13,
CEP63, ENSG00000288700, ARHGEF26, ARHGEF26-AS1, AP2M1, EIF4G1, LSG1, LAP3, FAM13A, MTTP, TRMT10A, SLC39A8, RPL34, RPL34-DT, SNHG8, SNORA24, ANXA5, RAB33B, RAB33B-AS1, RPS3A, NAF1, CHD1, LOC100289230, UBE2B, ENSG00000273345,
EGR1, ENSG00000280987, SNHG4, PURA, LOC124900193, WDR55, GM2A, LARP1, BOD1, GRK6, ENSG00000233937, PRR3, GTF2H4, ENSG00000288473, MICA, ENSG00000288587, PRRC2A, ENSG00000289375, APOM, BAG6, RGL2, ENSG00000289100, BTBD9, NFYA, TTBK1,
ZNF318, ENSG00000287055, POLR1C, YIPF3, GCLC, PTP4A1, AL135905.1, LOC128125822, LMBRD1, EEF1A1, AKIRIN2, PNRC1, CD164, AL359711.2, CDK19, CENPW, TNFAIP3, ENSG00000237499, PLAGL1, QKI, EIF3B, RPA3, UMAD1, ENSG00000283549, ANKMY2,
ITGB8, MALSU1, KBTBD2, SEPTIN7, SEPTIN7-DT, HSPB1, ENSG00000105793, ENSG00000280440, CASD1, ZNF3, ZCWPW1, MEPCE, HBP1, MRPS33, ZNF786, LMBR1, ENSG00000253695, PINX1, PCM1, MAK16, ASPH, MIR4470, PEX2, ENSG00000288756, VPS13B,
VPS13B-DT, KLF10, ENSG00000253669, TBC1D31, DENND4C, DNAJA1, APTX, NUDT2, KIF24, CARNMT1, NAA35, FAM120AOS, ERCC6L2-AS1, ERCC6L2, ZNF189, MRPL50, TMEM245, INIP, PRPF4, CDC26, ATP6V1G1, SLC25A25, FUBP3, GTPBP6, MED14,
ENSG00000234636, DDX3X, WDR13, PPP1R3F, SLC25A53, TSC22D3, NCBP2L, ACSL4, ENSG00000289365, ZNF280C, WRAP73, GPR157, CASP9, ZNF436, ZNF436-AS1, PNRC2, SRRM1, ENSG00000289452, ENSG00000289291, SPOCD1, PTP4A2, LOC128031832, NCDN, KIAA0319L, THRAP3,
MIR6732, DNALI1, ENSG00000237749, RLF, NFYC, ENSG00000272145, YBX1, ENSG00000285728, DHCR24, AC096536.2, ACADM, ENSG00000230863, DR1, ENSG00000223745, EXTL2, SLC30A7, AL356488.2, SCARNA2, CYB561D1, LRIF1, AL360270.3, DDX20, LOC101928718, RSBN1, AL137856.1,
VPS45, ENSG00000285184, APH1A, C1orf54, ZNF687, ZNF687-AS1, SNX27, TDRKH, TDRKH-AS1, UBAP2L, LTAP1, UBE2Q1, SLC50A1, MSTO1, AL353807.2, TAGLN2, PIGM, B4GALT3, UAP1, ENSG00000259788, ENSG00000273062, FAM20B, LINC01686, DDX59, DDX59-AS1,
PTPN7, RAB7B, DYRK3, DYRK3-AS1, MRPL55, NUP133, ENSG00000223635, GALNT2, COA6, COA6-AS1, FH, BX323046.2, MLLT10, ENKUR, THNSL1, ABI1, ARHGAP12, ZNF33B, LOC105378268, TFAM, SIRT1, LRRC20, ZCCHC24, CPEB3, MARCHF5,
EXOC6, TCTN3, ARHGAP19, ARHGAP19-SLIT1, PI4K2A, AVPI1, OLMALINC, ENSG00000289301, NPM3, KCNIP2, ARL3, SFXN2, SHOC2, BBIP1, CCDC186, MIR2110, CACUL1, EIF3A, ENSG00000289126, MKI67, STK32C, RNH1, SMPD1, TMEM9B, ENSG00000254860,
NUCB2, ARFGAP2, CLP1, TMEM216, UBXN1, FKBP2, LOC114841035, ATG2A, ZNHIT2, AP003068.3, ENSG00000278952, CFL1, MUS81, DRAP1, C11orf68, PPFIA1, ENSG00000289074, RNF121, XNDC1N, XNDC1N-ZNF705EP-ALG1L9P, FCHSD2, FAM168A, SMCO4, FDX1, PPP2R1B,
RN7SL688P, SLC37A4, DCP1B, AC005342.1, MLF2, CREBL2, C2CD5, ENSG00000250166, CPNE8, ENSG00000257718, GXYLT1, PUS7L, IRAK4, ARF3, ENSG00000272822, TUBA1B, ENSG00000258017, DNAJC22, CSAD, ZNF740, TMT1B, NACA, LOC124902947, TBC1D30, GNS,
ENSG00000288591, CAND1, OSBPL8, PPP1R12A, PPP1R12A-AS1, EEA1, NT5DC3, ENSG00000257327, UQCC6, SLC41A2, CORO1C, ARPC3, FBXW8, WSB2, HIP1R, ATP6V0A2, PGAM5, ZNF140, GJA3, MIPEP, PCOTH, NUP58, AL590787.1, WASF3, UBL3,
KBTBD6, KBTBD6-DT, DNAJC15, TPT1, ENSG00000170919, FNDC3A, AL161421.1, ATP7B, ALG11, DIS3, PIBF1, SPRY2, ENSG00000203441, LOC101927712, CARS2, DCUN1D2, SLC9D1, CHAMP1, OSGEP, APEX1, CHD8, ACIN1, C14orf119, TRAPPC6B, ENSG00000289424,
GNPNAT1, GNPNAT1-DT, SOCS4, WDHD1, SLC39A9, ERH, ENSG00000133961, ANGEL1, SETD3, CCNK, WARS1, WDR25, HSP90AA1, MARK3, FAN1, VPS18, SERF2, AP4E1, ENSG00000273674, MAPK6, MAPK6-DT, BNIP2, C15orf61, IQCH-AS1, MYO9A,
SENP8, NEO1, COX5A, SIN3A, ISL2, IREB2, BTBD1, MIR4515, MAN2A2, HDDC3, ENSG00000272888, ENSG00000289200, RAB40C, UBE2I, AC120498.9, PKD1, MIR3180-5, ENSG00000260565, PAQR4, PKMYT1, NAA60, ENSG00000288935, CPPED1, ERI2, LYRM1,
DCUN1D3, UBFD1, EARS2, IL4R, AC106739.1, ZNF768, ENSG00000278922, FBRS, BCKDK, FUS, DNAJA2, DNAJA2-DT, CHD9, ENSG00000245694, ENSG00000289307, FBXL9P, TMEM208, EDC4, CMTR2, LOC102723786, WDR59, ZC3H18, ENSG00000289151, MIR212, MIR132,
CLUH, AC005696.1, SPAG7, AC004771.4, NUP88, RPAIN, DLG4, ACADVL, ELP5, CTDNEP1, MPDU1, MPDU1-AS1, ELAC2, MED9, PEMT, ALDH3A2, Y_RNA, USP22, FAM222B, PIP4K2B, GSDMA, ODAD4, NKIRAS2, DNAJC7, DBF4B,
SNX11, ZNF652-AS1, SUPT4H1, RNFT1, RNFT1-DT, BRIP1, DCAF7, ENSG00000288894, KCTD2, ATP5PD, MIF4GD, MIF4GD-DT, MIR3678, H3-3B, SEC14L1, MCRIP1, CCDC57, SEH1L, SLC35D4, RNF125, ENSG00000263917, WDR7, TIMM21, FBXO15, FAM174C,
KLF16, PLEKHJ1, SF3A2, MIR6789, GADD45B, MRPL54, RFX2, KHSRP, TRIP10, GPR108, KEAP1, PRKCSH, ODAD3, C19orf53, AC008686.1, PRKACA, SLC35E1, LOC105372295, SIN3B, MYO9B, HAUS8, ARRDC2, UBA52, AC008738.1, ENSG00000289378,
U2AF1L4, ENSG00000267120, ENSG00000188223, PSENEN, ALKBH6, ENSG00000248101, LOC101927572, ZNF790, ZNF540, ZNF571, DPF1, YIF1B, SNRPA, ACTMAP, GSK3A, ENSG00000279539, ERF, ENSG00000268643, VASP, ENSG00000279407, NPAS1, NAPA, KCNC3, ZNF581, ZNF584,
ENSG00000232098, ADAM17, ENSG00000271855, PDIA6, ENSG00000223734, ENSG00000289567, BABAM2, RBKS, FBXO11, LOC100506235, C1D, DGUOK, ENSG00000232504, TMEM131, TSGA10, AC079447.1, C2orf15, LIPT1, ENSG00000273155, REV1, AC093675.1, FAM168B, EPC2, NR4A2, CERS6,
ATP5MC3, NAB1, AC006460.2, STAT1, ENSG00000223725, METTL21A, BCS1L, ZNF142, ANKZF1, ATG9A, MFF, MFF-DT, COPS7B, ANKMY1, DUSP28, SEPTIN2, SDCBP2, SDCBP2-AS1, FKBP1A, ENSG00000274322, MIR6869, ATRN, PANK2, ANKEF1, CFAP61,
CRNKL1, ASXL1, RALY, RALY-AS1, EDEM2, ERGIC3, RBM39, ENSG00000289872, PABPC1L, CEBPB-AS1, PARD6B, LSM14B, ADRM1, AL357033.3, YTHDF1, CFAP298, CFAP298-TCP10L, TMEM50B, PIGP, PFKL, LSS, MCM3AP-AS1, MAPK1, MORC2, TUG1,
LARGE1, KDELR3, SUN2, CBX7, RBX1, ACO2, POLR3H, PARVG, NCAPH2, LMF2, THUMPD3-AS1, SETD5, JAGN1, BRK1, IQSEC1, TOP2B, MIR4442, VILL, IMPDH2, AC137630.3, USP4, UQCC5, GBE1, CGGBP1, ZNF654,
LOC128031834, ZBTB11, ZBTB11-AS1, ACAD9-DT, MBD4, IFT122, AC117394.2, ENSG00000289885, RAP2B, ACTL6A, YEATS2, ABCC5, TRA2B, ETV5, TFRC, NFXL1, NUP54, ENSG00000286074, CCNI, ENSG00000289496, HNRNPDL, ENOPH1, TIGD2, UBE2D3, SGMS2,
ELF2, ENSG00000151611, TMEM131L, AGA, CDKN2AIP, SLC25A4, CEP72, ENSG00000249650, ICE1, ICE1-DT, RICTOR, ENSG00000289196, TTC33, IL6ST, IL6ST-DT, MAP3K1, ENSG00000288936, ZSWIM6, CCDC125, RASA1, TMEM161B, TMEM161B-DT, POLR3G, MBLAC2, LYSMD3,
PJA2, TMED7, TMED7-TICAM2, ATG12, AP3S1, SLC12A2, SLC12A2-DT, RAPGEF6, SLC22A4, ENSG00000289267, MATR3, VTRNA1-1, ENSG00000292256, DIAPH1, ENSG00000228737, ARHGAP26, SLU7, MAT2B, CREBRF, TSPAN17, UIMC1, AL138831.2, ENSG00000288904, TMEM170B, ENSG00000225173,
PPP1R18, FLOT1, ENSG00000272273, HCG27, AL662844.4, C6orf47, ZBTB12, GPSM3, ZFAND3, ZFAND3-DT, ENSG00000124593, FRS3, PRICKLE4, CCND3, VEGFA, AL136131.3, MMUT, CENPQ, PHF3, ME1, SYNCRIP, ENSG00000271793, PNRC1-DT, UFL1, ENSG00000233797,
FBXL4, USP45, WASF1, CDC40, DSE, HEY2, HEY2-AS1, SLC18B1, RPS12, IFNGR1, DCPH1, RMND1, RSPH3, TAGAP-AS1, WDR27, C6orf120, ENSG00000285733, LINC03014, LINC03015, COXFA4, AC007029.1, PHF14, CBX3, HNRNPA2B1, HIBADH,
FASTKD4, CRCP, ENSG00000290090, FBXL13, ARMC10, FAM3C, CNOT4, KDM7A, KDM7A-DT, SSBP1, WEE2-AS1, ZYX, FAM131B-AS2, PDIA4, ERICH1, VPS37A, CNOT7, LOC105379321, FBXO16, LOC107986935, HGSNAT, TCEA1, BPNT2, SDCBP, UBE2W,
ENSG00000258677, ENSG00000286113, ZC2HC1A, ENSG00000286675, NBN, MTDH, AP002982.2, RNF19A, ATP6V1C1, AP003550.1, TMEM74, ATAD2, ST3GAL1, ENSG00000261220, PUF60, ENSG00000287222, PPP1R16A, CAAP1, NFX1, STOML2, TMEM8B, SMC5, ENSG00000268364, HNRNPK, RMI1,
AGTPBP1, SECISBP2, NINJ1, AL359710.1, RAD23B, TXN, PTGR1, ARPC5L, ENSG00000289285, NUP188, DOLK, TOR1B, GPR107, ENSG00000289226, SETX, PMPCA, ENTR1, FBXW5, C8G, TUBB4B, EXD3, NOXA1, POLA1, USP11, SYN1,
ELK1, PJA1, SNX12, WDR44, ZCCHC12, SLC25A5, SLC25A5-AS1, CUL4B, IDS, VMA21, AF274853.1, C1orf159, PHF13, DNAJC11, CAMTA1, ENSG00000237436, RERE, H6PD, AGTRAP, SLC66A1, AKR7A2, TEX46, KDM1A, HMGCL, CLIC4,
ENSG00000261349, LDLRAP1, MAN1C1, HMGN2, TMEM222, MAP3K6, TMEM39B, AL445248.1, TXLNA, AK2, TRIM62, ZMYM6, ENSG00000271741, AGO3, GNL2, AL513220.1, ZFP69B, P3H1, C1orf50, ENSG00000283580, SLC2A1, SLC2A1-DT, EBNA1BP2, CFAP57, MIR6733,
DYNLT4, ENSG00000290041, BTBD19, LINC01144, AKR1A1, FAF1, CDKN2C, ENSG00000290013, JAK1, ENSG00000288804, SSX2IP, SYDE2, AC092807.3, KYAT3, RBMXL1, TMED5, CCDC18, BCAR3, MIR760, AL049796.1, GCLM, ABCD3, AC118469.2, AHCYL1, PPM1J,
ENSG00000261595, TRIM33, DENND2C, CD58, TRIM45, MAN1A2, FMO5, CHD1L, OTUD7B, PRPF3, S100A1, S100A13, CLK2, UBQLN4, LAMTOR2, PMF1, PMF1-BGLAP, SMG5, MEF2D, ENSG00000289593, ETV3, TSTD1, ENSG00000270149, PFDN2, NIT1,
AL356441.1, ATP1B1, RABGAP1L, RABGAP1L-DT, ABL2, ARPC5, ZNF281, GOLT1A, PPP1R15B, ENSG00000288934, LINC02608, PPP2R5A, AC092803.4, AC092803.1, DNAH14, H3-3A, ENSG00000272562, PSEN2, ENSG00000288674, C1orf35, IBA57, LINC01132, B3GALNT2, LGALS8, LGALS8-AS1,
ACBD5, AL160291.1, LRRC37A6P, EPC1, ITGB1, ITGB1-DT, ZFAND4, MAPK8, ERCC6, OGDHL, EGR2, DDX50, VPS26A, DNAJB12, RPS24, MINPP1, MIR4678, ENSG00000286445, ALDH18A1, ZFYVE27, SLC25A28, ENSG00000260475, NOLC1, GSTO1, CFAP58,
CFAP58-DT, ADD3, ADD3-AS1, MXI1, DUSP5, SMC3, PDCD4, ENSG00000203497, GLRX3, RPLP2, CHID1, SERGEF, CD59, CAT, API5, ACCS, DDB2, MTA2, ROM1, EML3, TTC9C, TAF6L, AP001160.2, SF1, ENSG00000269038,
CDC42BPG, POLA2, ENSG00000285816, AP000944.6, NEAT1, MAP3K11, AP001107.3, SPTBN2, PC, RHOD, TMEM134, PPP6R3, DHCR7, DHCR7-DT, NADSYN1, TSKU, TSKU-AS1, RSF1, AAMDC, TMEM126A, LOC101929174, CWC15, KDM4D, TMEM123, TMEM123-DT,
SPA17, SIAE, NCAPD2, MRPL51, PTMS, P3H3, LRRC23, RPS20P29, ATF7IP, ENSG00000244573, ENSG00000290040, RECQL, GOLT1B, KRAS, CCDC91, AC022364.1, BICD1, BICD1-AS1, SLC38A4-AS1, CCNT1, WNT1, PRKAG1, TUBA1A, C1QL4, PRPF40B,
TMBIM6, CERS5, SLC11A2, SCN8A, DNAJC14, TMEM198B, HSD17B6, PRIM1, CTDSP2, YEATS4, CAPS2, KRR1, PHLDA1, ENSG00000257839, ENSG00000257526, ZDHHC17, ATP2B1, ATP2B1-AS1, SOCS2, SOCS2-AS1, CEP83, CEP83-DT, CDK17, TDG, ENSG00000288744,
APPL2, AC078874.1, POLR3B, MTERF2, PHETA1, LINC02356, RASAL1, DDX54, RITA1, DYNLL1, NRAV, SPPL3, KDM2B, ZNF664, ENSG00000274874, LOC105370047, IFT88, LOC105370103, PARP4, KBTBD7, WDFY2, KLF5, OBI1, RAP2A, AL442067.3,
PCCA, ENSG00000274605, RAB20, ARHGEF7, AL353704.1, LRP10, CDH24, RNF212B, BCL2L2, PCK2, CFL2, BAZ1A-AS1, L2HGDH, DMAC2L, GCH1, ARMH4, ZBTB25, ZBTB1, ACTN1, ACTN1-DT, SRSF5, SIPA1L1, RBM25, ENSG00000258813, PNMA1,
EIF2B2, JDP2, ENSG00000259319, CIPC, ENSG00000259164, CALM1, PPP4R3A, LGMN, RCOR1, PPP1R13B, PPP1R13B-DT, ENSG00000279140, ITPKA, ZNF106, STARD9, ELL3, SLC27A2, GABPB1, ENSG00000244879, GABPB1-IT1, USP8, NEDD4, ZNF280D, MINDY2, MINDY2-DT,
CSNK1G1, NPTN, CSK, IMP3, SNX33, ENSG00000277782, RPS17, ENSG00000278013, ENSG00000284803, SH3GL3, SNRPA1, SNRPA1-DT, MCRIP2, BAIAP3, NTHL1, TSC2, AC004233.3, LINC01569, EEF2KMT, AC026458.2, COQ7, COQ7-DT, ZKSCAN2, ZKSCAN2-DT, KIF22,
AC009133.4, MAZ, TAOK2, TBX6, ZNF747, ZNF747-DT, ENSG00000261459, ARMC5, AC026471.1, PHKB, ITFG1, CYLD, CYLD-AS1, MIR3181, CFAP20, ENSG00000260927, PDP2, MATCAP1, ATP6V0D1, ATP6V0D1-DT, CENPT, PLA2G15, SNTB2, ATXN1L, AC009053.2,
PDPR2P, ZNRF1, TMEM231, AC025287.2, GCSH, ENSG00000260643, ENSG00000284512, GSE1, MAP1LC3B, LOC101927793, FANCA, DRC4, MNT, ARRB2, MINK1, ZNF232-AS1, ZNF232, PIMREG, TXNDC17, KIAA0753, LOC122526780, ENSG00000215067, RNASEK, KCTD11, TMEM102,
SHBG, ENSG00000288748, ENSG00000288929, RASD1, AC020558.1, SPECC1, AC010761.6, DHRS13, GGNBP2, DUSP14, ENSG00000289110, RAPGEFL1, KRT10-AS1, EIF1, JUP, ATXN7L3, LRRC46, MRPL10, COL1A1, TRIM37, LOC124904039, AXIN2, KPNA2, AMZ2, AC005332.4,
ENSG00000290793, AC005332.1, COG1, VCF1, MTNAP1, GPRC5C, NAT9, SLC38A12, TMC6, ENGASE, CBX8, BAIAP2, SLC38A10, DCXR, DCXR-DT, SMCHD1, CBX3P2, AP002478.2, ZBTB14, RAB12, ENSG00000266969, IMPACT, ELP2, SLC39A6, ENSG00000288917,
PIK3C3, ACAA2, SCARNA17, ENSG00000252139, ENSG00000267322, TXNL4A, RBFA, AC090360.1, GPX4, REEP6, PCSK4, OAZ1, ENSG00000273734, HMG20B, AC011498.1, PLIN5, PLIN3, ALKBH7, ZNF557, MBD3L3, ZNF699, ILF3, ILF3-DT, ZNF653, ENSG00000267477,
ELOF1, IER2, ZSWIM4, ADGRE3, ZNF333, RAB8A, KLF2, MVB12A, AC010319.3, JUND, MIR3188, GDF15, REX1BD, CEBPA, CEBPA-DT, UBA2, LOC124904695, LSR, PROSER3, ENSG00000280194, FBXO17, MIR4530, TIMM50, EID2, AKT2,
SERTAD1, AC010271.2, NUMBL, TGFB1, PAFAH1B3, PRR19, ZNF575, PLAUR, ENSG00000267348, PPP1R37, ENSG00000267395, IRF2BP1, CCDC9, INAFM1, SELENOW, LIG1, ZSWIM9, ODAD1, TMEM143, SYNGR4, PLEKHA4, PRRG2, NOSIP, POLD1, ZNF808,
ZNF816, ZNF816-ZNF321P, ZNF160, SYT5, PPP6R1, CCDC106, ZNF805, RNASEH1, RNASEH1-DT, ENSG00000286905, E2F6, ENSG00000239899, PUM2, DNAJC27, DNAJC27-AS1, ASXL2, GTF3C2, GTF3C2-AS2, FNDC4, FOSL2, STRN, HNRNPLL, LRPPRC, ENSG00000288707, EPAS1,
SOCS5, ENSG00000222005, CALM2, ENSG00000273269, REL, REL-DT, PUS10, PEX13, XPO1, AFTPH, ENSG00000260101, PPP3R1, AC017083.1, GMCL1, TEX261, LOC105374796, ENSG00000258881, CCT7, STAMBP, GGCX, VAMP8, EIF2AK3, STARD7, ENSG00000204685, CNOT11,
IL1R1, UXS1, TTL, SLC35F5, PTPN4, MAP3K2, MAP3K2-DT, SMPD4, MZT2B, RIF1, WDSUB1, UBR3, NUP35, SGO2, CREB1, CFAP65-AS1, MIR153-1, LOC105373888, ENSG00000231802, TRIP12, FBXO36, EIF4E2, TIGD1, MIR5001, GIGYF2,
ATG16L1, ASB1, BOK, LOC105373974, ENSG00000233806, CDC25B, ENSG00000229539, NANP, ZNF337-AS1, HM13-AS1, DYNLRB1, SRSF6, ENSG00000288000, OSER1, OSER1-DT, TOMM34, ARFGEF2, SLC9A8, AL161937.1, LINC01275, CEBPB, VAPB, ENSG00000130703, STMN3, DNAJC5,
ENSG00000156273, MIS18A, SYNJ1, PAXBP1-AS1, GART, SON, ITSN1, CRYZL1, CHAF1B, HLCS, BRWD1, ENSG00000255568, PRDM15, POFUT2, ENSG00000223768, DIP2A, ENSG00000289421, HDHD5, HDHD5-AS1, SMARCB1, SNRPD3, GUCD1, GGT1, ZNRF3, AP1B1,
ENSG00000290778, ENSG00000285404, ENSG00000230866, TOM1, AL008635.1, ANKRD54, MIR658, PLA2G6, MAFF, JOSD1, PMM1, SREBF2, NAGA, Z99716.2, PACSIN2, SCO2, TRNT1, THUMPD3, AC026191.1, NKIRAS1, NR1D2, NGLY1, PLCD1, ACVR2B-AS1, CTNNB1,
SS18L2, KIAA1143, KIF15, DHX30, P4HTM, LOC124909376, WDR6, CCDC71, MIR5787, HYAL2, AC096920.1, MAPKAPK3, GLYCTK, GLT8D1, SPCS1, DCP1A, LRIG1, CPOX, NFKBIZ, CBLB, ENSG00000288848, RMP64, NEPRO-AS1, ZDHHC23, AC128687.2,
ZBTB20, AC026341.1, B4GALT4, FAM86JP, LINC02614, AC092903.2, ACAD9, CNBP, LOC105374101, HMCES, AC137695.3, TMCC1, TMCC1-DT, NPHP3, NPHP3-AS1, NPHP3-ACAD11, MSL2, DIPK2A, CCNL1, AC092944.1, PDCD10, SERPINI1, PIK3CA, PIK3CA-DT, ATP11B,
ENSG00000240063, KLHL24, CLCN2, POLR2H, ENSG00000289385, RNF168, PIGX, CEP19, MELTF-AS1, LRCH3, ATP5ME, MYL5, FGFRL1, RNF4, STX18, STX18-AS1, ZCCHC4, PGM2, SLAIN2, CHIC2, ENSG00000287534, CENPC, UTP3, G3BP2, ANTXR2,
RASGEF1B, AFF1, KLHL8, CXXC4-AS1, EXOSC9, HSPA4L, MFSD8, ABHD18, PGRMC2, NOCT, SCOC, ENSG00000196951, NOAZFP, MND1, SAP30-DT, CASP3, PRIMPOL, ACSL1, SNX25, TRIO, DNAJC21, NIPBL-DT, NIPBL, ARL15, ENSG00000288957,
SNX18, HEXB, WDR41, HOMER1, ZFYVE16, ENSG00000289317, SSBP2, ENSG00000289462, ST8SIA4, ENSG00000289912, SLCO4C1, MAN2A1, STARD4, STARD4-AS1, HSD17B4, C5orf63, ENSG00000279446, ISOC1, IRF1, SHROOM1, VDAC1, AC008608.2, HNRNPA0, DELE1, NPM1,
PDLIM7, HNRNPAB, ZNF354B, RUFY1, MGAT4B, ZFP62, DUSP22, ENSG00000287265, WRNIP1, SERPINB1, SERPINB9, TUBB2A, AL136309.4, FARS2, LYRM4, HIVEP1, FAM8A1, ENSG00000286885, ENSG00000272269, ALDH5A1, C6orf62, ZNF322, AL645939.4, AL645939.5, GNL1,
PBX2, ENSG00000289975, KIFC1, NUDT3, SRPK1, OARD1, TRAM2, TRAM2-AS1, PHIP, AL356776.2, TTK, DOP1A, SLC35A1, BACH2, ENSG00000260271, PNISR, ENSG00000228506, PREP, MTRES1, ARMC2, DCBLD1, EPB41L2, SNORD101, TBPL1, LOC128092253,
SGK1, HEBP2, ENSG00000215878, ABRACL, EPM2A, AL023806.1, PPIL4, LINC02901, PACRG, PRKN, ENSG00000270419, ERMARD, DYNLT2, PDGFA-DT, GET4, AC073957.1, IQCE, AC004895.1, USP42, BZW2, SP4, ENSG00000290069, PALS2, RP9P, DPY19L1,
ENSG00000259826, TMED4, AC004938.2, ZMIZ2, CCM2, VOPP1, RABGEF1, AC027644.3, GTF2I, RHBDD2, POR, MIR4651, YWHAG, DMTF1, DMTF1-AS1, LMTK2, TRRAP, ARPC1B, ZNF394, MCM7, AGFG2, LRCH4, FBXO24, SERPINE1, PLOD3,
ZNHIT1, ENSG00000228393, PNPLA8, GPR37, LINC-PINT, CREB3L2, TCAF1, SLC4A2, AGAP3, RNF32, RNF32-DT, NCAPG2, ESYT2, KIF13B, GTF2E2, HEY1, LINC01607, PABPC1, ZNF706, UBR5, SQLE, SQLE-DT, TRIB1, CASC11, ENSG00000289405,
CHRAC1, PTK2, LY6E, ENSG00000247317, ZFP41, ENSG00000264668, VPS28, ZFTRAF1, AC084125.1, RFX3, ENSG00000232104, ENSG00000288963, PLPP6, CD274, NFIB, PSIP1, FOCAD, FOCAD-AS1, IL11RA, ATOSB, RUSC2, TESK1, ENSG00000288586, GRHPR, POLR1E,
GNAQ, TUT7, BICD2, CARD19, LOC101927993, MIRLET7A1HG, PRXL2C, TGFBR1, SEC61B, ALG2, ELP1, ABITRAM, HSDL2, SNX30, SNX30-DT, ALAD, POLE3, C9orf43, GSN, RC3H2, RABEPK, ST6GALNAC6, ST6GALNAC6-1, EEIG1, BBLN,
ZDHHC12, ENSG00000223478, ENSG00000204055, LOC124900275, TSC1, GFI1B, SURF1, SURF2, TMEM250, NELFB, SLC25A6, MOSPD2, FANCB, PDHA1, ENSG00000288856, MAOB, HUWE1, PHF8, AMER1, AL356317.2, NONO, ZBTB33, MCTS1, XIAP, OCRL,
EOLA1-DT, EOLA1, ENSG00000241489, IKBKG, HES4, ISG15, ACAP3, PUSL1, MIB2, AL691432.2, TMEM52, FAAP20, MORN1, RER1, PANK4, KLHL21, ENO1, ENO1-AS1, TARDBP, DDI2, HP1BP3, LYPLA2, GALE, STMN1, MIR3917,
SYTL1, ZBTB8A, ZMYM1, AGO1, MNMIP1, PABPC4, ZFP69B-DT, GPBP1L1, TUT4, ZYG11B, CZIB, CZIB-DT, PARS2, ATG4C, AL357078.2, MIER1, BCL10, ENSG00000223653, ODF2L, LMO4, ZNF644, GFI1, CNN3, ENSG00000235501, RWDD3,
RWDD3-DT, DPYD, STXBP3, ENSG00000226419, ATP1A1, ARNT, CDC42SE1, RIIAD1, ATP8B2, PMVK, AL451085.1, EFNA3, MIR9-1HG, CRABP2, MRPL24, DCAF8-DT, POU2F1, C1orf220, STX6, CDC73, ZBTB41, ENSG00000290127, RNPEP, KDM5B, ACTG1P25,
ENSG00000291234, MDM4, RASSF5, FLVCR1, FLVCR1-DT, MIA3, TLR5, LOC124904522, DEGS1, TMEM63A, GUK1, GNPAT, FSAF1, HNRNPU, BX323046.1, LARP4B, GDI2, AL596094.1, ARL5B, MIR1915, SKIDA1, AL358780.1, MSRB2, ENSG00000286924, ARHGAP21,
AC022387.2, HERC4, PALD1, PCBD1, SAMD8, CCSER2, ATAD1, CFL1P1, FAS, ACTA2, ENSG00000275693, LCOR, FRAT2, ENSG00000225850, ENTPD7, AL133353.1, SFXN3, PDZD7, FBXW4, AC010789.2, OGA, KCNIP2-AS1, SLC68A1, NEURL1, SFR1,
TCF7L2, CASP7, MCMBP, SEC23IP, PPP2R2D, FUOM, LRRC56, CD151, AP006621.1, DENND2B, BTBD10, AC021269.3, C11orf91, CRY2, AC116021.1, MDK, ZNF408, LRP4, SLC43A1, INCENP, AP002793.1, AP001363.2, SLC3A2, GPR137, EHD1,
ENSG00000278144, MALAT1, EFEMP2, PACS1, AP006287.2, TOP6BL, SYT12, ANKRD13D, CLCF1, ENSG00000256514, FADD, LIPT2, PAK1, AP003680.1, FZD4, FZD4-DT, CTSC, SLC36A4, FUT4, CCDC82, JRKL, ARHGAP42, ARHGAP42-AS1, SLC35F2, RAB39A,
DIXDC1, CBL, NECTIN1, ENSG00000254854, RPUSD4, SIRAL1, APLP2, AP000911.1, ACAD8, THYN1, ERC1, AC004803.1, FOXM1, RHNO1, CHD4, TPI1, ENSG00000111671, RPL13P5, GABARAPL1, CDKN1B, AEBP2, RASSF8, RASSF8-AS1, KLHL42, MANSC4,
CAPRIN2, LINC00941, AC010198.1, PKP2, YAF2, PPHLN1, ZNF641, AC090115.1, TUBA1C, ENSG00000258101, ATF1, IGFBP6, ESPL1, SP1, MYL6B, GLS2, ENSG00000285528, DDIT3, LOC128125814, B4GALNT1, OS9, CDK4, MIRLET7IHG, AC048341.2, RASSF3,
RASSF3-AS1, TMBIM4, ENSG00000228144, SLC35E3, RAB21, METTL25, CCDC59, NUDT4, ENSG00000257252, PLXNC1, AC073655.3, TMPO, TMPO-AS1, GAS2L3, CHST11, RIC8B, ENSG00000257545, TMEM263, TMEM263-DT, SVOP, ENSG00000279630, KCTD10, UBE3B, VPS29, RAD9B,
ENSG00000278993, PTPN11, AC079384.2, SPRING1, RNFT2, PXN, RNU4-1, MLEC, ENSG00000286493, MIR7107, ENSG00000286586, B3GNT4, GTF2H3, EIF2B1, CCDC92, ENSG00000279283, EP400, ZMYM5, AL355001.2, PAN3, SLC7A1, NAA16, RGCC, DGKH, ESD,
SPRYD7, NEK5, LOC101929657, PCDH9, BORA, MZT1, NDFIP2, NDFIP2-AS1, CLYBL, TPP2, LIG4, LAMP1, TOX4, RAB2B, SALL2, ARHGAP5, ENSG00000258655, SPTSSA, FRMD6, ENSG00000258537, PTGER2, TXNDC16, GPR137C, AL365295.1, DACT1,
DAAM1, ZFP36L1, MIDEAS, TMED10, AL691403.2, ENSG00000289918, IRF2BPL, AC007686.3, PTPN21, ZC3H14, RPS6KA5, LYSET, MOAP1, ENSG00000259066, UBR7, ATG2B, GSKIP, YY1, ENSG00000289049, PPP2R5C, CDC42BPB, EIF5, ENSG00000291313, ZBTB42, CEP170B,
CRIP2, NIPA2, CYFIP1, SPRED1, THBS1, BAHD1, INO80, SECISBP2L, ENSG00000259238, PPIB, AC013553.3, TLE3, AC100835.1, AC105020.6, MEX3B, EFL1, SAXO2, UBE2Q2P1, LINC00933, FANCI, SEMA4B, GDPGP1, CIB1, ENSG00000284626, RHOT2,
LMF1, UQCC4, CRAMP1, IFT140, RAB26, ECI1, KCTD5, ENSG00000279901, TNFRSF12A, CLDN6, ZNF597, ENSG00000263212, SLX4, CREBBP, LOC105371062, CDIP1, NUDT16L1, PPL, METTL22, HAPSTR1, EMP2, LITAF, NDUFAB1, AC009133.2, ENSG00000280607,
ENSG00000281348, KCTD13, ENSG00000247735, HIRIP3, INO80E, ZNF771, SRCAP, SRCAP-AS1, ZNF423, HERPUD1, RSPRY1, PSME3IP1, CIAPIN1, COQ9, MMP15, GFOD2, SLC12A4, PDPR, ENSG00000260156, AP1G1, ZNF821, ZFHX3-AS1, LINC01572, TAF1C, KIAA0513,
ENSG00000289551, BANP, ZFPM1, APRT, VPS9D1, ZNF276, TCF25, RTN4RL1, NCBP3, CXCL16, ZMYND15, CAMTA2, AC004771.3, RABEP1, ASGR1, ZBTB4, ENSG00000181222, MYH10, CFAP52, STX8, MAP2K4, RPL21P122, MPRIP, AC104024.4, LYRM9,
ENSG00000266202, NLK, GIT1, RAB11FIP4, ZNF207, MIR632, LIG3, SLFN13, MRM1, AC006449.1, CISD3, PCGF2, LOC100287808, GPATCH8, ENSG00000267278, ENSG00000233483, MAP3K14, MAPT, WNT3, EFCAB13, ENSG00000263293, KPNB1, KPNB1-DT, SP2, ENSG00000264920,
UBE2Z, ENSG00000248278, RSAD1, MED13, ENSG00000289293, MRC2, LOC107985020, ERN1, ENSG00000289957, TEX2, SMURF2, LRRC37A3, ARMC7, SUMO2, CASKIN2, TSEN54, USP36, BAIAP2-DT, TMEM105, ACTG1, FAAP100, ASPSCR1, TBCD, QTGAL, NDUFV2,
ENSG00000265257, ENSG00000288939, TWSG1, TWSG1-DT, AP001033.3, VAPA, AP005264.1, MC5R, MIB1, GAREM1, LOC112268208, ZSCAN30, ZNF271P, AC011815.1, ZNF24, MOCOS, COSMOC, ENSG00000286583, POLI, ENSG00000277324, ZCCHC2, AC064801.1, ATP9B, SLC66A2, RNF126,
AC004156.1, FSTL3, CNN2, SBNO2, ADAMTSL5, MKNK2, AP3D1, APBA3, NRTN, TRAPPC5, ANGPTL4, DHPS, ENSG00000285589, NACC1, STX10, BRME1, CC2D1A, RFX1, AC022098.4, ENSG00000141858, BRD4, LOC124904643, DDA1, SLC27A1, MAST3,
SSBP4, ELL, CRTC1, COPE, DDX49, SLC25A42, GATAD2A, GARRE1, PDCD2L, ZNF302, SCGB2B2, ENSG00000279329, SDHAF1, CAPNS1, TSLIG3C, AC011455.6, SERTAD3, SERTAD3-AS1, EGLN2, CCDC97, LOC105372401, TMEM91, MEGF8, IRGQ, ZNF576,
SRRM5, RELB, SIX5, AC008532.1, SULT2B1, SNRNP70, LIN7B, PRMT1, PTOV1, PTOV1-AS1, MYADM, ENSG00000228323, ZNF787, ZSCAN5A, ZNF17, ZNF8-ERVK3-1, ZNF8-DT, ZNF8, ERVK3-1, ZNF446, AC012313.7, TRIM28, RN7SL525P, UBE2M, ENSG00000267858,
MZF1, RPL23AP79, SH3YL1, ACP1, TMEM18, TMEM18-DT, ITGB1BP1, CPSF3, YWHAQ, TAF1B, RRM2, HPCAL1, LOC101929691, MYCN, LINC01460, LCLAT1, ATL2, ERLEC1, ENSG00000115239, RTN4, CCT4, TMEM17, LOC105369167, TIMCC, AC022201.2,
MCEE, MPHOSPH10, ZNF638, RTKN, DOK1, TMEM150A, USP39, KRCC1, RPIA, KANSL3, CNNM4, CNNM3, ENSG00000289135, SEMA4C, TGFBRAP1, MERTK, TMEM37, TMEM185B, RNU4ATAC, ENSG00000265451, TSN, ARHGEF4, ARHGEF4-AS1, PLEKHB2, MGAT5,
RAB3GAP1, DARS1, DARS1-AS1, SPOPL, ENSG00000228043, FMNL2, GPD2, BAZ2B, TANK, ENSG00000224467, PPIG, SP3, LNPK, MTX2, HNRNPA3, AC079305.3, MIR4444-1, OSBPL6, PRKRA, PJVK, UBE2E3, ENSG00000236153, HSPE1, HSPD1, HSPE1-MOB4
